Golgi cis cisterna
Homo sapiens, Harmonizome dataset GO Cellular Component Annotations 2025

The Golgi cisterna closest to the endoplasmic reticulum; the first processing compartment through which proteins pass after export from the ER. (Gene Ontology, GO_0000137)

Link: http://amigo.geneontology.org/amigo/term/GO:0000137
Set type: cellular component
Association: gene-cellular component associations from curated gene annotations
Measurement: association by literature curation

Genes (26):
- BCL11B (BCL11 transcription factor B)
- GOLGA2 (golgin A2)
- GOLGA6A (golgin A6 family member A)
- GOLGA6B (golgin A6 family member B)
- GOLGA6C (golgin A6 family member C)
- GOLGA6D (golgin A6 family member D)
- GOLGA8A (golgin A8 family member A)
- GOLGA8B (golgin A8 family member B)
- GOLGA8H (golgin A8 family member H)
- GOLGA8J (golgin A8 family member J)
- GOLGA8K (golgin A8 family member K)
- GOLGA8M (golgin A8 family member M)
- GOLGA8N (golgin A8 family member N)
- GOLGA8O (golgin A8 family member O)
- GOLGA8Q (golgin A8 family member Q)
- GOLGA8R (golgin A8 family member R)
- GOLGA8S (golgin A8 family member S)
- GOLGA8T (golgin A8 family member T)
- GOLT1A (golgi transport 1A)
- LLGL1 (LLGL scribble cell polarity complex component 1)
- NECAB3 (N-terminal EF-hand calcium binding protein 3)
- NSG2 (neuronal vesicle trafficking associated 2)
- SLC30A5 (solute carrier family 30 member 5)
- SLC30A7 (solute carrier family 30 member 7)
- TMEM59 (transmembrane protein 59)
- XYLT1 (xylosyltransferase 1)
